Disease: autosomal recessive congenital ichthyosis
Species: Rattus norvegicus
Database: Alliance of Genome Resources disease annotations
Description: An ichthyosis that is characterized by autosomal recessive inheritance and abnormal skin scaling over the whole body due to a defect in keratinization.
Identifier: DOID:0060655
Synonyms: alligator skin; ARCI; congenital ichthyosiform erythroderma; congenital ichthyosiform erythroderma, dry type; congenital ichthyosiform erythrodermas; congenital ichthyosiform erythroderma, wet type
Parent terms: is a autosomal recessive disease; is a physical disorder; is a ichthyosis; is a Genetic Skin Diseases
Child terms with annotated genes: Netherton syndrome (3); Chanarin-Dorfman syndrome (6); autosomal recessive congenital ichthyosis 1 (4); autosomal recessive congenital ichthyosis 2 (1); autosomal recessive congenital ichthyosis 3 (1); autosomal recessive congenital ichthyosis 4A (1); autosomal recessive congenital ichthyosis 4B (4); autosomal recessive congenital ichthyosis 5 (1); autosomal recessive congenital ichthyosis 6 (1); autosomal recessive congenital ichthyosis 8 (1); autosomal recessive congenital ichthyosis 9 (1); autosomal recessive congenital ichthyosis 10 (1); autosomal recessive congenital ichthyosis 11 (1); autosomal recessive congenital ichthyosis 13 (1); autosomal recessive congenital ichthyosis 14 (1); CHILD syndrome (1)
Evidence codes: IEA electronic annotation

Associated genes (3):
- Casp14 (caspase 14): implicated via orthology, IEA based on CASP14 (Hsa)
- Krt10 (keratin 10): implicated via orthology, IEA based on KRT10 (Hsa)
- Ercc2 (ERCC excision repair 2, TFIIH core complex helicase subunit): implicated via orthology, IEA based on ERCC2 (Hsa)

Further genes annotated to more specific terms (24):
St14, Sult2b1, Gba1, Lipn, Pnpla5, Pnpla1, Alox12b, Tgm1, Spink5, Nipal4, Abca12, Abhd5, Aloxe3, Cyp4f39, Piga, Sdr9c7, Pnpla2, Abhd4, Nsdhl, Cers3, Klk5, Cst6, Prss8, Pnpla3
